Organism: Saccharomyces cerevisiae S288C
Source: Saccharomyces Genome Database phenotype annotations

Genes whose perturbation gives this phenotype (1):
- SSA1 (Hsp70 family ATPase SSA1): dominant negative, classical genetics, other mutations in the substrate-binding domain also confer dominant resistance to novolactone PMID:25544045

Phenotype: resistance to chemicals: increased (novolactone)
Parent terms: is a resistance to chemicals: increased
